# viable vegetative cell with normal cell size

Organism: Schizosaccharomyces pombe
Source: PomBase single-locus phenotype annotations

A cell morphology phenotype observed in the vegetative growth phase of the life cycle in which a cell has normal volume and dimensions and is viable.

Genes whose perturbation gives this phenotype (16):
- nsk1 (Clp1-interacting, microtubule plus-end binding Nsk1): nsk1delta (deletion, microscopy) PMID:22065639
- smp4 (protein Smp4): smp4delta (deletion, microscopy) PMID:30925937
- plo1 (Polo kinase Plo1): plo1-S402A (amino_acid_mutation, Not assayed or wild type, microscopy) PMID:15917811; plo1-S402E (amino_acid_mutation, Not assayed or wild type, microscopy) PMID:15917811
- mrc1 (claspin): mrc1delta (deletion, microscopy) PMID:11715017
- smp2 (protein smp2): smp2delta (deletion, microscopy) PMID:30925937
- cdc2 (cyclin-dependent protein kinase Cdk1/Cdc2): cdc2+ (wild_type, Overexpression, microscopy) PMID:2038306; cdc2-T14A (amino_acid_mutation, Overexpression, microscopy) PMID:7626804
- hhp2 (serine/threonine protein kinase (CK1 family) Hhp2): hhp2::m-TN3-LEU2 (disruption, Null, cell growth assay) PMID:8026462
- smp1 (protein Smp1): smp1delta (deletion, microscopy) PMID:30925937
- rga6 (Rho-type GTPase-activating protein Rga6): rga6delta1-259 (partial_amino_acid_deletion, Overexpression, microscopy) PMID:26960792; rga6delta1-186 (partial_amino_acid_deletion, Overexpression, microscopy) PMID:26960792; rga6-R354G (amino_acid_mutation, Overexpression, microscopy) PMID:26960792
- psm1 (cohesin subunit Psm1): psm1-K536A,K1200A (amino_acid_mutation, Not assayed or wild type, microscopy) PMID:29898918
- ufd1 (Hrd1 ubiquitin ligase complex subunit Ufd1): ufd1delta-Ct (partial_amino_acid_deletion, Not assayed or wild type, microscopy) PMID:22730331; ufd1-1 (amino_acid_mutation, Not assayed or wild type, microscopy) PMID:22730331; ufd1-AAA (amino_acid_mutation, Not assayed or wild type, microscopy) PMID:22730331
- prp4 (serine/threonine protein kinase Prp4): prp4-2 (unknown, Not assayed or wild type, cell growth assay) PMID:9745017
- SPOM_SPBC30B4.09 (uncharacterized protein): SPBC30B4.09delta (deletion, microscopy) PMID:30925937
- myo1 (myosin I myo1): myo1-S361A (amino_acid_mutation, Not assayed or wild type, microscopy) PMID:19808887; myo1-S361D (amino_acid_mutation, Not assayed or wild type, microscopy) PMID:19808887
- prp5 (Prp19 complex WD repeat protein Prp5): prp5-1 (unknown, Not assayed or wild type, cell growth assay) PMID:9745017
- SPOM_SPAC9.02C (polyamine N-acetyltransferase): SPAC9.02cdelta (deletion, microscopy) PMID:27188733

Further genes annotated to more specific terms (215):
aca1, acb1, agn1, alg12, alg8, anp1, apl2, apl4, arp42, arp5, arp8, arv1, ash2, ask1, asp1, atp10, atp5, ats1, avt3, bit2, bst1, btb1, cbf11, ccr1, cfh1,
cid12, clg1, cnp3, coq3, coq4, csm1, ctt1, cyk3, cyr1, dad1, dad2, dad3, dad5, dis1, dlp1, dsc3, duo1, eaf6, eap1, egt1, emc1, emc6, eng1, erm1, erp5,
erv29, fic1, fin1, flx1, fmd1, ftm1, fyv7, fzo1, gef1, gma12, gmh4, gpa1, gpa2, gpp74, grn1, hal3, hem3, hob2, htd2, ies6, iml1, imp1, kap111, kap123, kgd1,
kgd2, kha1, kin1, klp3, ldb1, leu5, lip2, lsd1, lys12, mde4, med10, met14, mga2, mgr2, mhf1, mms19, mnr2, mpc2, mst2, mtx1, mug24, mug4, myp2, nas6, nhm1,
nop12, ogm1, omh1, osh41, osr1, pab1, pal1, pan3, pdb1, pdc2, pdi3, pdr16, pdt1, pef1, pfa3, pfd1, pfd2, pfl3, pik3, pkl1, plc1, pmk1, pmr1, png1, pob3,
ppb1, ppk26, ppn1, psd2, puf6, pvg1, pvg3, pxl1, pzh1, qcr10, red1, rga4, rga5, rgp1, rho5, ric1, rlc1, rnc1, rpl1201, rpl15, rpl1601, rpl2701, rpl3001, rpl3202, rpl3702,
rpl39, rpl902, rpp102, rps1802, rps3002, rsc58, rud3, sbh1, sde2, sea3, sec2302, sec6102, set3, shd1, sip1, sir1, spn3, SPOM_SPAC15A10.06, SPOM_SPAC1805.14, SPOM_SPAC18G6.13, SPOM_SPAC23H3.04, SPOM_SPAC25G10.01, SPOM_SPAC27E2.01, SPOM_SPAC27E2.11C, SPOM_SPAC3F10.16C,
SPOM_SPAC3H1.06C, SPOM_SPAC5H10.05C, SPOM_SPAC607.02C, SPOM_SPAC7D4.12C, SPOM_SPAC9G1.07, SPOM_SPAPB18E9.04C, SPOM_SPBC16H5.08C, SPOM_SPBC1709.03, SPOM_SPBC1711.09C, SPOM_SPBC1773.04, SPOM_SPBC3E7.09, SPOM_SPBPB2B2.15, SPOM_SPCC126.01C, SPOM_SPCC16A11.03C, SPOM_SPCC191.06, SPOM_SPCC4F11.03C, SPOM_SPCC613.08, SPOM_SPCC825.01, sua1, tas3, tcg1, tef101, tif1102, tlg2, trm401,
tsc2, ubi1, ugp1, ulp2, vac7, vam6, vas2, vms1, vps15, vps33, vps66, ynd1, ypa1, zds1, zuo1

Identifier: FYPO:0002176
Synonyms: viable cell with normal cell size during vegetative growth
Parent terms: is a viable cell; is a normal vegetative cell size; is a cellular physical quality phenotype during vegetative growth
Child terms with annotated genes: viable vegetative cell, abnormal cell shape, normal cell size (215)
